Organism: Xenopus laevis
Source: Alliance of Genome Resources disease annotations
Evidence codes: IEA electronic annotation

Associated genes (5):
- ddr2.L (discoidin domain receptor tyrosine kinase 2 L homeolog): implicated via orthology, IEA based on DDR2 (Hsa)
- ddr2.S (discoidin domain receptor tyrosine kinase 2 S homeolog): implicated via orthology, IEA based on DDR2 (Hsa)
- ddr2l.S (discoidin domain receptor tyrosine kinase 2 like S homeolog): implicated via orthology, IEA based on DDR2 (Hsa)
- ifitm1.L (interferon induced transmembrane protein 1 L homeolog): implicated via orthology, IEA based on IFITM1 (Hsa)
- ifitm1.S (interferon induced transmembrane protein 1 S homeolog): implicated via orthology, IEA based on IFITM1 (Hsa)

Disease: adenosquamous gallbladder carcinoma
A gallbladder carcinoma that derives from squamous cells and gland-like cells.
Identifier: DOID:5627
Synonyms: adenosquamous carcinoma of gallbladder; adenosquamous carcinoma of the gallbladder
Parent terms: is a adenosquamous carcinoma; is a gallbladder carcinoma
